microRNA set: chr2 55982967 56000795
Species: Homo sapiens
Database: miEAA, miRBase Cluster precursor

microRNAs (3):
hsa-mir-216a hsa-mir-217 hsa-mir-216b
